utilization of carbon source: absent (linoleic acid)
Candida albicans SC5314, Candida Genome Database phenotype annotations

Parent terms: is a utilization of carbon source: absent

Genes whose perturbation gives this phenotype (2):
- CTF1 (Ctf1p): null, homozygous diploid, classical genetics PMID:19700635
- FOX2 (bifunctional hydroxyacyl-CoA dehydrogenase/enoyl-CoA hydratase): null, homozygous diploid, classical genetics PMID:17158734
